# HP_POSTERIOR_STAPHYLOMA

Organism: Homo sapiens
Source: MSigDB 2026.2.Hs, Human Phenotype Ontology

Posterior staphyloma. A localized defect in the posterior eye wall with protrusion of uveal tissue due to alterations in scleral thickness and structure. [https://orcid.org/0000-0002-0736-9199, PMID:25376120]

Members (9):
- PIGT (phosphatidylinositol glycan anchor biosynthesis class T)
- BEST1 (bestrophin 1)
- ARL2 (ARF like GTPase 2)
- OCA2 (OCA2 melanosomal transmembrane protein)
- FEM1B (fem-1 homolog B)
- CFAP410 (cilia and flagella associated protein 410)
- HADHA (hydroxyacyl-CoA dehydrogenase trifunctional multienzyme complex subunit alpha)
- MC1R (melanocortin 1 receptor)
- IMPG2 (interphotoreceptor matrix proteoglycan 2)

Exact source: HP:0030856
